Cutaneous lupus erythematosus
Homo sapiens, Enrichr library Rare Diseases GeneRIF ARCHS4 Predictions

Set type: genes associated with a disease
Resource: https://www.ncbi.nlm.nih.gov/gene/about-generif

Genes (200):
ACSL1, ADA2, ADAM8, ADCY7, ADGRE2, ADGRE5, ADORA2A, ALOX5, AMPD3, ANXA11, AOAH, AP5B1, APOBR, AQP9, ARAP1, ARHGAP27, ARHGAP30, ARRB2, BCL3, C1QC, C3AR1, C5AR1, CAPG, CCR1, CCR5,
CCRL2, CD14, CD274, CD4, CD40, CD53, CD68, CD86, CEBPB, CHST11, CSF1R, CSF2RB, CSK, CTSB, CTSH, CTSS, CTSZ, CYBA, CYBB, CYTH1, CYTH4, DHX58, DOCK2, EFHD2, EHBP1L1,
EHD1, ELF4, ELL, EMILIN2, FCER1G, FCGRT, FERMT3, FGR, FMNL1, GBP2, GMIP, GNAI2, GPR132, GPR84, GPSM3, GRAMD1A, GRN, HCK, HCLS1, HELZ2, HK3, HLA-A, HLA-B, HLA-DRB1, HLA-E,
ICAM1, IFI30, IFI35, IFNGR2, IL10RA, IL17RA, IL1RN, IL4R, IRF1, IRF5, IRF7, IRF9, ITGAX, LAPTM5, LCP1, LCP2, LGALS9, LILRA6, LILRB1, LILRB2, LILRB3, LILRB4, LITAF, LRRC25, LSP1,
LYN, MAN2B1, MAPKAPK2, METRNL, MGAT1, MMP19, MOB3C, MPEG1, MSC, MVP, MX2, MYO1G, MYO9B, NADK, NCF1, NCF1B, NCF1C, NCF2, NCF4, NCKAP1L, NFKB1, NFKB2, NFKBIE, NINJ1, NOD2,
NPL, OAS1, OAS2, OGFR, OSCAR, PARP10, PARP12, PFKFB3, PIK3AP1, PIK3R5, PILRA, PIM3, PLAUR, PLCB2, PLEKHO1, PLEKHO2, PPM1M, PPP1R18, PRKCD, PSAP, PTAFR, PTPN6, RAB7B, RAPGEF1, RASSF5,
RELB, RHOG, RIN3, RNF19B, RPS6KA1, SBNO2, SECTM1, SH3BP1, SIGLEC1, SIGLEC9, SIRPA, SLAMF7, SLC15A3, SLC2A6, SLC43A2, SMAP2, SPHK1, SPI1, SQOR, SRC, STAT5A, STAT6, STK40, STX11, STXBP2,
TAP1, TBXAS1, TCIRG1, TFEB, TGFB1, THEMIS2, TICAM1, TLR2, TLR8, TMEM127, TNFAIP2, TNFRSF14, TNFRSF1B, TNIP1, TOM1, TRAF1, TRIM25, TYMP, TYROBP, UNC93B1, VASP, VAV1, WAS, WIPF1, ZC3H12A
